Gene list: BL3927 (PPP3CA)
Species: Homo sapiens
Database: Harmonizome dataset NURSA Protein Complexes
Set type: protein complex
Association: protein-protein complex associations by identification of protein in complex recovered using IP-MS
Measurement: protein complex by immuno-precipitation followed by mass spectrometry

Genes (33):
PLOD2, SYCP2L, EEF1A1, EEF1A2, HSPA5, PATL1, DLAT, LMNA, HSPA6, DBT, TUBB6, TUBB2A, RUVBL2, AHNAK, HSPA8, RCAN1, PLOD3, PDHX, ALDH16A1, SYNE1, TUBB, PSMC3IP, TUBA3E, PPP3R1, STRN3,
KIF11, NPM1, TUBB4B, CALM1, PLOD1, VPS13C, PPP3CA, HSPA2
